Relations of Homo sapiens ACYP1 in MSigDB transcription factor motif sets, through Pathway Commons

ACYP1 has its expression controlled by ELK1.